Organism: Drosophila melanogaster
Source: FlyEnrichr library GO Biological Process GeneRIF
Set type: genes linked to the term through PubMed papers that mention both

Genes (14):
- AGO3 (Argonaute 3)
- aub (aubergine)
- Cbp80 (cap binding protein 80)
- eIF1A (eukaryotic translation initiation factor 1A)
- grk (gurken)
- Iswi (Imitation SWI)
- mira (miranda)
- piwi (P-element induced wimpy testis)
- Rbfox1 (RNA-binding Fox protein 1)
- sbr (small bristles)
- shot (short stop)
- spn-B (spindle B)
- wge (winged eye)
- Zfrp8 (Zinc finger protein RP-8)

Gene set: intracellular mRNA localization (GO:0008298)
